# cerebrooculofacioskeletal syndrome 3

Organism: Homo sapiens
Source: Rat Genome Database disease ontology annotations
Evidence codes: EXP inferred from experiment; IAGP association of genotype and phenotype

A cerebrooculofacioskeletal syndrome that has material basis in homozygous mutation in the ERCC5 gene on chromosome 13q33.

Genes annotated directly (1):
- ERCC5 (ERCC excision repair 5, endonuclease): EXP from CTD; IAGP from ClinVar; IAGP from OMIM

Identifier: DOID:0080913
Synonyms: COFS3
Parent terms: is a cerebrooculofacioskeletal syndrome
